Structure: larval protocerebrum-innervating Hugin neuron
Species: Drosophila melanogaster
Database: Alliance of Genome Resources curated wild-type expression
Description: Cholinergic larval neuron that expresses Hugin (FBgn0028374) and that arborizes in the protocerebrum (Bader et al., 2007; Schlegel et al., 2016). This neuron arborizes in the ipsilateral or both hemispheres of the protocerebrum and the ventrolateral region of the esophagus foramen. As well as receiving inputs in the subesophageal ganglion, they also have outputs in the subesophageal ganglion. There are four of these neurons per hemisphere and they form reciprocal ipsilateral connections among themselves and also have outputs to insulin secreting cells of the pars intercerebralis (Schlegel et al., 2016). Much of their synaptic input is from sensory neurons (Schlegel et al., 2016).
Identifier: FBbt:00110922
Synonyms: hugin-PC; larval hugin cell of the protocerebrum; larval Hugin neuron of the protocerebrum
Parent terms: is a larval cholinergic neuron; is a larval Hugin neuron

Genes expressed here (2):
- ChAT (Choline acetyltransferase): (third instar larval stage, in situ reporter) PMID:27845623; (third instar larval stage, immunohistochemistry) PMID:27845623
- Hug (Hugin): (third instar larval stage, in situ reporter) PMID:24960360; (larval stage, in situ reporter) PMID:16122349; 1 more
